Organism: Rattus norvegicus
Source: miRDB v6.0
Method: targets predicted by MirTarget, scored from 50 to 100; a score above 80 is most likely real

Predicted targets, score 80 to 90 (17):
- Acsl4 (acyl-CoA synthetase long-chain family member 4)
- Aldh1b1 (aldehyde dehydrogenase 1 family, member B1)
- Ccl20 (C-C motif chemokine ligand 20)
- Cntn6 (contactin 6)
- Dcdc2a (doublecortin domain containing 2a)
- Gulp1 (GULP PTB domain containing engulfment adaptor 1)
- Hic2 (HIC ZBTB transcriptional repressor 2)
- Marco (macrophage receptor with collagenous structure)
- Me1 (malic enzyme 1)
- Pkig (cAMP-dependent protein kinase inhibitor gamma)
- Prtg (protogenin)
- Rab11fip4 (RAB11 family interacting protein 4)
- Rbm39 (RNA binding motif protein 39)
- Rpp30 (ribonuclease P/MRP subunit p30)
- Srsf6 (serine and arginine rich splicing factor 6)
- Trpm3 (transient receptor potential cation channel, subfamily M, member 3)
- Ubtf (upstream binding transcription factor)

Predicted targets, score 90 to 100 (3):
- Gmcl1 (germ cell-less 1, spermatogenesis associated)
- Nudt13 (nudix hydrolase 13)
- Zfp36l1 (zinc finger protein 36, C3H type-like 1)

microRNA: rno-miR-27b-5p
